Organism: Caenorhabditis elegans
Source: Gene Ontology annotations
Aspect: molecular function
Evidence codes: IBA biological aspect of ancestor; IPI physical interaction

Genes annotated directly (4):
- nsy-1: enables, IPI with sek-1 PMID:11751572
- shc-1 (SHC-transforming protein homolog 1): enables, IPI with mek-1 PMID:18809575; IPI with mek-1 PMID:18832074
- ksr-1: enables, IPI with mek-2 PMID:10409742
- nipi-3 (Protein nipi-3): enables, IBA

GO term: mitogen-activated protein kinase kinase binding
Binding to a mitogen-activated protein kinase kinase, a protein that can phosphorylate a MAP kinase.
Identifier: GO:0031434
Synonyms: MAPKK binding
Parent terms: is a protein kinase binding
